Organism: Mus musculus
Source: Gene Ontology annotations
Aspect: molecular function
Evidence codes: IBA biological aspect of ancestor; IEA electronic annotation; ISO sequence orthology

Genes annotated directly (4):
- Arfip2 (ARF interacting protein 2): enables, IEA; ISO
- Ica1 (islet cell autoantigen 1): enables, IBA; IEA; ISO
- Pick1 (protein interacting with C kinase 1): enables, ISO
- Ica1l (islet cell autoantigen 1-like): enables, IBA

GO term: membrane curvature sensor activity
Preferential binding of proteins on curved membranes. The binding to curved membranes by insertion (aka wedging) to curved membranes is mediated by both the hydrophobic and hydrophilic faces of the helix of membrane curvature sensing (MCS) proteins.
Identifier: GO:0140090
Parent terms: is a molecular sensor activity
